Kinase: PRKDC (protein kinase, DNA-activated, catalytic subunit)
Species: Homo sapiens
Database: KEA3, BioGRID 2021 library
Content: binding partners from BioGRID

Interacting proteins (414):
NTRK1, PPP2CA, WDR76, KIF20A, RNF4, WRN, EMD, ZBTB7A, NRXN1, DUSP2, CUL7, RUVBL1, RPA1, LYN, CDK2, TGFB1, PPEF1, GRK5, BECN1, ECT2, PHKG2, SUMO2, RAD21, ILK, AAR2,
LPAR4, NCOA6, FOXRED2, THRB, POLD1, LAMC3, AURKB, HEXIM1, HSPA8, MS4A4A, TPR, SAP25, SSTR4, XPA, H3-3A, SIRT7, LARP7, RPS6KA2, H1-2, HDAC3, H3C6, CHMP4C, UBR5, TNFSF13B, NR1H4,
AP1B1, HELLS, YY1, HDAC5, RANBP2, MEX3C, AR, CDK9, LRRFIP1, STAG2, ZC3H7A, RTCB, RBM25, NR3C1, CENPA, SNRPA, EDA, RHOA, EMC1, AUP1, RAD17, P2RY6, SYNJ2, ELK1, UNC93B1,
CHD4, AHSA1, EHD1, FLNA, RASSF1, ATXN3, SMC3, GZMB, PRKDC, MLH1, MAPK8, NUCB1, EGLN3, RBBP8, ANLN, SKI, VIRMA, PRPF8, ANAPC2, SHC1, ITGA4, TPTE, BAG3, NKX2-1, HDAC2,
MTF1, ARAF, SCARNA22, EGFR, HSP90AB1, PPP6C, CIB1, HSPA5, SYNE2, EED, U2AF2, CLK1, THYN1, CASP3, EPHA1, LRRC31, PPP6R3, RPA3, NCF2, JUN, NOS2, MAPK9, CYLD, TRA2B, ATG101,
ELAVL1, COPS5, PIH1D1, SLC25A1, HDGF, ILF3, GRWD1, DCXR, ATG4C, APEX1, NUP85, ASB5, LIG4, CDC25A, BRD7, RAD18, ATRX, NINL, TPT1, CUL5, GSK3A, THRA, RELA, ADRB2, NUP35,
NUP107, BRD4, NCF1, PINK1, TERF1, CDC25B, ELP1, KIAA1217, DCPS, PRDX1, ERBB2, RRM2, LTC4S, DHX9, FANCD2, EIF2S2, PTPRU, SNIP1, MBP, ANXA2, USP18, CHD1, TMEM41B, CHAF1A, FAF2,
ATM, SMC1A, SRP14, SETD1A, CCNB1, TES, RNF144A, BRCA1, METTL1, PRKAB2, EFTUD2, RPS11, TSPO, MECOM, PCNA, POU2F1, GTPBP4, TTI2, AKT1, HSP90AA1, LNX1, YAP1, PIM1, RIOK1, NR2C2,
DCLRE1B, KAT8, BCL2L1, WWP1, RECQL4, CUL3, PLEKHA4, MKNK1, RTRAF, LMNA, BMI1, TRIM25, CAMKK2, DCK, CHMP4B, BCAT2, CDCA5, SNW1, CHUK, HDAC11, ILF2, MRE11, HIF1A, MN1, CLN3,
SOCS1, VRK1, IGF1R, KAT5, PTER, VHL, ITFG1, CRY1, TRIM28, AIRE, FAM161A, ANKRD55, FZR1, YBX1, POU5F1, TINF2, CDK4, PPP6R1, RNF123, PPP6R2, SRSF10, POT1, BAD, PELI1, SMARCA5,
KAT2A, BIRC5, PWWP2B, DDX5, HNRNPA1, CDK5RAP2, FH, CCDC8, METTL14, E4F1, DCLRE1C, PGR, H3C1, FBXO6, MYC, H4C1, CTNNB1, YWHAQ, KIF14, COPE, SIRT6, UBQLN2, XRCC4, RMND5A, CDC5L,
MMGT1, AP2M1, ZNF840P, NIPSNAP2, RUVBL2, SMARCAD1, PFKFB4, ZNF746, PAN2, METTL3, DCAF1, CDC34, CPN1, RIPK4, UBXN6, IQCB1, VCAM1, BMPR1A, XRCC6, ALOX15, EIF4EBP1, TOP1, IKBKB, H2AC4, STAU1,
NBN, C1D, MSH6, RAB5A, ERG, TP53, HNRNPC, GSK3B, PARP1, LGR4, ATRIP, UBAC2, TBC1D28, PIDD1, NFX1, AKT2, CSNK2A1, DUX4, PDX1, CHEK1, UCHL3, TFCP2, RYK, CDC73, PHGDH,
AGR2, PDS5A, ATOH1, CTCF, BCL2L14, SF3B6, DHX38, CIC, MSL3, USF1, SFPQ, CRY2, ESR1, AICDA, PTEN, OBSL1, SRP54, RBX1, MTOR, SPDL1, NUPR1, DDA1, HOXB7, LMBR1L, TIAM2,
ABL1, TCF7L2, HMGA1, PRC1, FLII, PMS2, RFC2, CHD1L, CHEK2, USP14, NCF4, H1-1, MCM2, XRCC1, FN1, CWC27, CIT, THOC6, GTF2I, PTPN12, TRIM29, SRF, MAU2, CFTR, PNKP,
KIF23, NEK4, H2BC3, RECQL5, NOTCH1, CSNK1A1, SLC15A3, RNF8, CTPS2, H2AX, MGMT, CTDP1, NFATC2, BIRC3, HDLBP, EMC2, HSF1, SNAI1, CHD3, UBE2I, PHB1, SP1, EP300, MDC1, TTI1,
DNAJC7, MTNR1B, ZNF598, AKTIP, ARHGEF6, HSPB1, XRCC5, TMPO, TELO2, RPA2, WWP2, PLA2G4C, JAK3, LRRK2
